Set: PC(18:0/14:0)
Species: Homo sapiens
Database: Harmonizome dataset HMDB Metabolites of Enzymes
Link: http://www.hmdb.ca/metabolites/HMDB08031
Set type: metabolite
Association: protein-metabolite associations by manual literature curation
Measurement: association by literature curation

Genes (77):
ABCB4 APOA5 ARFGAP1 ATP10A ATP10B ATP10D ATP11A ATP11B ATP11C ATP8A1 ATP8A2 ATP8B1 ATP8B2 ATP8B3 ATP8B4 ATP9A BDH1 CEPT1 CHKA CHPT1 CLC LCAT LPCAT1 LPCAT2 LPCAT3
LRAT LYPLA1 LYPLA2 MOGAT2 PCTP PCYT1A PCYT1B PEBP1 PEBP4 PEMT PITPNA PITPNB PITPNM1 PITPNM2 PITPNM3 PLA2G10 PLA2G12A PLA2G12B PLA2G15 PLA2G1B PLA2G2A PLA2G2C PLA2G2D PLA2G2E PLA2G2F
PLA2G3 PLA2G4A PLA2G4B PLA2G4C PLA2G4D PLA2G4E PLA2G4F PLA2G5 PLA2G6 PLB1 PLCD3 PLD1 PLD2 PLD3 PLD4 PLD6 PLSCR1 PLSCR2 PLSCR3 PLSCR4 PLSCR5 PLTP PNPLA6 PTDSS1 SCGB1A1
SGMS1 SGMS2
